Transcription factor: NAC075 (AT4G29230) (part 2 of 2)
Species: Arabidopsis thaliana
Database: AGRIS AtRegNet

DAP-seq targets, PMID 27203113, continued:
AT4G13620, AT4G13680, AT4G13860, AT4G13970, AT4G14060, AT4G14190, AT4G14225, AT4G14240, AT4G14280, AT4G14305, AT4G14358, AT4G14368, AT4G14390, AT4G14530, AT4G14610, AT4G14620, AT4G14622, AT4G14650, AT4G14720, AT4G14730, AT4G14780, AT4G14820, AT4G14840, AT4G15040, AT4G15050,
AT4G15060, AT4G15061, AT4G15150, AT4G15260, AT4G15740, AT4G15770, AT4G16045, AT4G16050, AT4G16070, AT4G16095, AT4G16140, AT4G16200, AT4G16260, AT4G16330, AT4G16410, AT4G16490, AT4G16745, AT4G16810, AT4G17100, AT4G17140, AT4G17150, AT4G17210, AT4G17670, AT4G17780, AT4G17908,
AT4G18180, AT4G18450, AT4G18540, AT4G18630, AT4G18650, AT4G18740, AT4G18970, AT4G19006, AT4G19045, AT4G19110, AT4G19112, AT4G19220, AT4G19360, AT4G19370, AT4G19420, AT4G19440, AT4G19500, AT4G19520, AT4G19580, AT4G19610, AT4G19820, AT4G19910, AT4G19930, AT4G19970, AT4G19980,
AT4G20040, AT4G20080, AT4G20190, AT4G20250, AT4G20800, AT4G20860, AT4G21020, AT4G21250, AT4G21300, AT4G21366, AT4G21705, AT4G22030, AT4G22065, AT4G22240, AT4G22320, AT4G22380, AT4G22440, AT4G22592, AT4G22900, AT4G22940, AT4G22960, AT4G23470, AT4G23500, AT4G23510, AT4G23580,
AT4G23720, AT4G23860, AT4G24140, AT4G24170, AT4G24290, AT4G24480, AT4G24550, AT4G24610, AT4G24790, AT4G24977, AT4G25180, AT4G25320, AT4G25940, AT4G26055, AT4G26130, AT4G26350, AT4G26375, AT4G26470, AT4G26540, AT4G26542, AT4G26910, AT4G27050, AT4G27290, AT4G27435, AT4G27480,
AT4G27570, AT4G27595, AT4G27790, AT4G27930, AT4G28160, AT4G28330, AT4G28430, AT4G28570, AT4G28800, AT4G28890, AT4G29090, AT4G29120, AT4G29310, AT4G29410, AT4G29450, AT4G29680, AT4G29700, AT4G29710, AT4G30010, AT4G30020, AT4G30150, AT4G30180, AT4G30250, AT4G30400, AT4G30670,
AT4G30790, AT4G30825, AT4G30830, AT4G30872, AT4G30910, AT4G31020, AT4G31080, AT4G31150, AT4G31180, AT4G31230, AT4G31320, AT4G31360, AT4G31450, AT4G31615, AT4G31660, AT4G31680, AT4G31805, AT4G31810, AT4G31880, AT4G31980, AT4G32130, AT4G32190, AT4G32230, AT4G32342, AT4G32640,
AT4G32680, AT4G32700, AT4G32820, AT4G33060, AT4G33145, AT4G33150, AT4G33230, AT4G33400, AT4G33565, AT4G33590, AT4G33660, AT4G33800, AT4G33810, AT4G33830, AT4G33850, AT4G33860, AT4G34180, AT4G34320, AT4G34330, AT4G34588, AT4G34630, AT4G34670, AT4G34780, AT4G34930, AT4G34950,
AT4G35025, AT4G35030, AT4G35110, AT4G35130, AT4G35240, AT4G35263, AT4G35360, AT4G35380, AT4G35589, AT4G35660, AT4G35680, AT4G36390, AT4G36470, AT4G36520, AT4G36550, AT4G36560, AT4G36610, AT4G36700, AT4G36790, AT4G36791, AT4G36960, AT4G36988, AT4G37030, AT4G37110, AT4G37235,
AT4G37420, AT4G37530, AT4G37705, AT4G37710, AT4G38020, AT4G38490, AT4G38540, AT4G38552, AT4G38860, AT4G38940, AT4G38950, AT4G39020, AT4G39140, AT4G39170, AT4G39270, AT4G39290, AT4G39756, AT4G39780, AT4G39795, AT4G39830, AT4G39900, AT5G01070, AT5G01090, AT5G01150, AT5G01250,
AT5G01320, AT5G01440, AT5G01595, AT5G01740, AT5G01790, AT5G01881, AT5G02090, AT5G02140, AT5G02180, AT5G02460, AT5G02480, AT5G02640, AT5G02660, AT5G02890, AT5G02920, AT5G02930, AT5G02970, AT5G03110, AT5G03120, AT5G03435, AT5G03452, AT5G03510, AT5G03550, AT5G03640, AT5G03810,
AT5G03970, AT5G04250, AT5G04310, AT5G04480, AT5G04500, AT5G04670, AT5G04700, AT5G04780, AT5G04920, AT5G04970, AT5G04980, AT5G05110, AT5G05180, AT5G05220, AT5G05400, AT5G05790, AT5G05890, AT5G06278, AT5G06350, AT5G06440, AT5G06520, AT5G06790, AT5G07020, AT5G07090, AT5G07140,
AT5G07160, AT5G07600, AT5G07610, AT5G07640, AT5G07860, AT5G07870, AT5G08050, AT5G08400, AT5G09430, AT5G09940, AT5G10020, AT5G10210, AT5G10620, AT5G10660, AT5G10780, AT5G10950, AT5G10980, AT5G11290, AT5G11400, AT5G11560, AT5G11840, AT5G11850, AT5G11930, AT5G11970, AT5G12120,
AT5G12150, AT5G12260, AT5G12300, AT5G13310, AT5G13470, AT5G13810, AT5G14090, AT5G14280, AT5G14350, AT5G14360, AT5G14440, AT5G14610, AT5G14980, AT5G15022, AT5G15080, AT5G15510, AT5G15640, AT5G15680, AT5G15990, AT5G16200, AT5G16410, AT5G16640, AT5G16720, AT5G16960, AT5G17040,
AT5G17200, AT5G17700, AT5G17720, AT5G17970, AT5G18005, AT5G18090, AT5G18140, AT5G18180, AT5G18220, AT5G18310, AT5G18362, AT5G18400, AT5G18500, AT5G18600, AT5G18910, AT5G19090, AT5G19221, AT5G19640, AT5G19680, AT5G19850, AT5G20050, AT5G20700, AT5G20760, AT5G20840, AT5G20870,
AT5G21030, AT5G21080, AT5G21100, AT5G21110, AT5G21900, AT5G22080, AT5G22150, AT5G22180, AT5G22210, AT5G22310, AT5G22440, AT5G22460, AT5G22470, AT5G22730, AT5G22780, AT5G22810, AT5G22840, AT5G23100, AT5G23510, AT5G23890, AT5G23970, AT5G24010, AT5G24040, AT5G24080, AT5G24316,
AT5G24430, AT5G24580, AT5G24740, AT5G24790, AT5G24870, AT5G24879, AT5G24880, AT5G24940, AT5G25040, AT5G25102, AT5G25210, AT5G25260, AT5G25280, AT5G25310, AT5G25320, AT5G25330, AT5G25340, AT5G25360, AT5G25420, AT5G25430, AT5G25470, AT5G25475, AT5G25530, AT5G25560, AT5G25585,
AT5G25790, AT5G25930, AT5G26010, AT5G26080, AT5G26100, AT5G26114, AT5G26150, AT5G26200, AT5G26220, AT5G26250, AT5G26600, AT5G26717, AT5G26749, AT5G26760, AT5G26775, AT5G27120, AT5G27140, AT5G27230, AT5G27510, AT5G27885, AT5G27930, AT5G27945, AT5G28000, AT5G28050, AT5G28053,
AT5G28180, AT5G28210, AT5G28285, AT5G28463, AT5G28468, AT5G28469, AT5G28637, AT5G28690, AT5G28780, AT5G28870, AT5G28910, AT5G28996, AT5G29031, AT5G29560, AT5G30870, AT5G31122, AT5G31770, AT5G31804, AT5G32072, AT5G32518, AT5G32630, AT5G33251, AT5G33350, AT5G33399, AT5G33432,
AT5G34500, AT5G34644, AT5G34728, AT5G34835, AT5G34852, AT5G34945, AT5G35070, AT5G35111, AT5G35205, AT5G35280, AT5G35413, AT5G35460, AT5G35555, AT5G35570, AT5G35603, AT5G35640, AT5G35660, AT5G35736, AT5G35805, AT5G35926, AT5G35995, AT5G36160, AT5G36190, AT5G36297, AT5G37030,
AT5G37200, AT5G37210, AT5G37320, AT5G37420, AT5G37430, AT5G37450, AT5G37475, AT5G37490, AT5G37920, AT5G38005, AT5G38100, AT5G38250, AT5G38300, AT5G38310, AT5G38340, AT5G38383, AT5G38393, AT5G38396, AT5G38490, AT5G38570, AT5G38620, AT5G38810, AT5G38820, AT5G38850, AT5G38900,
AT5G38960, AT5G39080, AT5G39380, AT5G39470, AT5G39473, AT5G39540, AT5G39861, AT5G40050, AT5G40080, AT5G40410, AT5G40470, AT5G40880, AT5G41250, AT5G41310, AT5G41730, AT5G41765, AT5G41780, AT5G41800, AT5G41920, AT5G41950, AT5G42053, AT5G42090, AT5G42203, AT5G42210, AT5G42323,
AT5G42325, AT5G42410, AT5G42430, AT5G42470, AT5G42740, AT5G42850, AT5G43211, AT5G43390, AT5G43420, AT5G43440, AT5G43520, AT5G43535, AT5G43590, AT5G43770, AT5G43950, AT5G44040, AT5G44250, AT5G44320, AT5G44345, AT5G44360, AT5G44380, AT5G44400, AT5G44540, AT5G44690, AT5G44820,
AT5G44894, AT5G44925, AT5G44950, AT5G44990, AT5G45200, AT5G45275, AT5G45520, AT5G45720, AT5G45850, AT5G45920, AT5G45990, AT5G46200, AT5G46310, AT5G46390, AT5G46440, AT5G46460, AT5G46490, AT5G46510, AT5G46530, AT5G46720, AT5G46970, AT5G47050, AT5G47150, AT5G47435, AT5G47460,
AT5G47530, AT5G47790, AT5G48020, AT5G48060, AT5G48110, AT5G48385, AT5G48550, AT5G48680, AT5G48690, AT5G48710, AT5G48740, AT5G48900, AT5G48940, AT5G49050, AT5G49110, AT5G49260, AT5G49350, AT5G49420, AT5G49610, AT5G49640, AT5G49770, AT5G49780, AT5G49860, AT5G49900, AT5G49990,
AT5G50130, AT5G50150, AT5G50230, AT5G50310, AT5G50315, AT5G50450, AT5G50460, AT5G50915, AT5G51110, AT5G51180, AT5G51260, AT5G51420, AT5G51590, AT5G51670, AT5G51780, AT5G51920, AT5G52055, AT5G52270, AT5G52420, AT5G52547, AT5G52780, AT5G52880, AT5G52930, AT5G53420, AT5G53451,
AT5G53570, AT5G53635, AT5G53770, AT5G54000, AT5G54210, AT5G54330, AT5G54410, AT5G54420, AT5G54480, AT5G55040, AT5G55056, AT5G55150, AT5G55350, AT5G55360, AT5G55420, AT5G55450, AT5G55510, AT5G55520, AT5G55830, AT5G55856, AT5G55860, AT5G55893, AT5G55950, AT5G56040, AT5G56061,
AT5G56390, AT5G56400, AT5G56452, AT5G56560, AT5G56570, AT5G56690, AT5G56865, AT5G56880, AT5G57080, AT5G57100, AT5G57170, AT5G57345, AT5G57480, AT5G57500, AT5G57510, AT5G57580, AT5G57610, AT5G57650, AT5G57760, AT5G57950, AT5G58160, AT5G58200, AT5G58300, AT5G58410, AT5G58610,
AT5G58660, AT5G58750, AT5G58820, AT5G58830, AT5G58880, AT5G59130, AT5G59190, AT5G59240, AT5G59690, AT5G60010, AT5G60060, AT5G60070, AT5G60090, AT5G60160, AT5G60250, AT5G60310, AT5G60320, AT5G60520, AT5G60530, AT5G60580, AT5G60610, AT5G60700, AT5G60980, AT5G61180, AT5G61190,
AT5G61290, AT5G61350, AT5G61370, AT5G61445, AT5G61710, AT5G61720, AT5G61750, AT5G61970, AT5G62150, AT5G62200, AT5G62340, AT5G62560, AT5G62627, AT5G62720, AT5G62820, AT5G62865, AT5G62890, AT5G62970, AT5G63130, AT5G63220, AT5G63225, AT5G63350, AT5G63520, AT5G63630, AT5G63690,
AT5G63900, AT5G63930, AT5G64341, AT5G64342, AT5G64343, AT5G64430, AT5G64540, AT5G64790, AT5G65130, AT5G65180, AT5G65220, AT5G65274, AT5G65300, AT5G65500, AT5G65750, AT5G65910, AT5G65925, AT5G66250, AT5G66260, AT5G66270, AT5G66310, AT5G66631, AT5G66790, AT5G66800, AT5G66815,
AT5G66860, AT5G66950, AT5G66985, AT5G67290, AT5G67340, AT5G67540, AT5G67550, AT5G67640, ATBETAFRUCT4, ATCHR12, ATCHX5, ATECP31, ATG18B, ATG18C, ATI1, AtIPCS1, ATL1F, ATL8, ATM, ATMAP65-6, ATPC1, ATPMEPCRC, ATPMEPCRD, ATPP2-B3, ATPXG2,
ATS1, ATSK12, ATTPPA, ATU2AF65A, ATX1, ATXR6, AUX1, AXS1, AXS2, AZG2, B120, BAG2, BAK1, BAM3, BAM6, BAN, BAP2, BBX9, BCS1, BDG1, BEH1, BEL1, BGAL1, BGAL14, BGLU18,
BGLU2, BGLU29, BGLU3, BGLU31, BGLU46, BGLU5, bHLH071, BHLH100, BHLH101, bHLH11, BHLH32, bHLH38, bHLH39, BIG, BIK1, BIR6, BLH11, BLH4, BLOS1, BME3, BNQ2, BON1, BON2, BOR5, BPEp,
BPS3, BR6OX1, BR6OX2, BRCA1, BRG2, BRI1, BRL1, BRL2, BRL3, BRX, BSK1, BSK2, BSK3, BT1, BTR1L, BXL2, BZIP49, CA2, CAB1, CAB3, CAC2, CAD1, CAD9, CAF1a, CAF1b,
CAM3, CAND1, CAT9, CAX4, CAX6, CB5-E, CBL9, CCL, CCP2, CCR1, CCR2, CCR3, CCT, CCX4, cdc2cAt, CDF1, CDF2, CDKB2;1, CDKC;1, CEN2, CEP2, CER2, CERK1, CES101, CESA10,
CESA4, CESA5, CFM2, CHAT, CHB3, CHI, ChlAKR, CHLI1, CHR34, CHX10, CHX11, CHX12, CHX16, CHX27, CHX3, CHX6A, CHX6B, CIL, CINV2, CIP4.1, CIPK1, CIPK13, CIPK17, CIPK18, CIPK19,
CIPK20, CKI1, ckl12, CKL6, CLC-A, CLC-F, CLE10, CLE18, CLPB2, CLPP4, CLPS3, CNGC16, CNGC17, CNGC19, CNI1, COBL11, COBL5, COR27, CORI3, CP1, CP12-1, CPB, CPK14, CPK18, CPK19,
CPK24, CPK29, CPL5, cPT4, cPT8, CR88, CRF11, CRF2, CRF3, CRF4, CRF6, CRH1, CRK, CRK10, CRK13, CRK16, CRK24, CRK25, CRK36, CRK38, CRK6, CRK8, CRL, CRLK2, CRT1,
CRTISO, CSD3, CSLB01, CSLC04, CSN5B, CSY1, CSY2, CTEXP, CTF2B, CuAO1, CUL2, cwINV6, CXE16, CYCD1;1, CYCD3;2, CYCP1;1, CYCP4;1, CYCP4;3, CYP702A3, CYP702A8, CYP705A1, CYP705A15, CYP705A20, CYP705A23, CYP705A8,
CYP705A9, CYP707A2, CYP707A4, CYP708A1, CYP708A3, CYP709B1, CYP709B3, CYP711A1, CYP714A2, CYP71B10, CYP71B11, CYP71B12, CYP71B23, CYP71B24, CYP71B25, CYP71B26, CYP71B27, CYP71B33, CYP71B36, CYP71B37, CYP71B4, CYP71B9, CYP78A5, CYP78A9, CYP81D11,
CYP81D4, CYP81G1, CYP83B1, CYP86A1, CYP86A8, CYP86C1, CYP86C2, CYP88A3, CYP94B1, CYP94B2, CYP94D1, CYP96A11, CYP96A14P, CYP96A3, CYP96A4, CYP96A5, CYP98A3, CYS1, CYSC1, D-CDES, D27, D2HGDH, DAA1, DAF1, DAL1,
DAR2, DAZ2, DBR1, DECOY, DEG5, DEG8, DET3, DG1, DGL, DIM1A, DIN9, DIR6, DIS1, DiT2.2, DLAH, DMS3, DOF6, DREB19, DRH1, DRL1, DRP4A, DRP4D, DRT101, DTA2, DTX35,
DUF2, DUF7, DUO3, DYT1, E13L3, EB1C, EBF1, EBS3, EC1.2, EC1.3, EC1.4, ECH2, EDA12, EDA18, EDA2, EDA24, EDA5, EDA8, EDF3, EDS1, EFE, EGY2, EIF2 ALPHA, EIF3A, EIF4A-III,
eIF6B, EIL2, EIN2, ELF3, ELF4-L1, ELF5A-1, ELF5A-3, ELF7, ELP1, EMB1030, emb1379, emb1441, EMB1467, EMB1687, emb1967, emb1997, emb2204, emb2386, emb2444, emb2731, emb2738, EMB2813, EMB2816, EMB2820, EME1B,
EMF1, ENOC, ENODL14, ENODL8, ENODL9, EPR1, ERD1, ERD14, ERF104, ERF15, ERF6, ERF8, ERO2, ESM1, ET2, EXLA1, EXO70A2, EXO70D1, EXO70D3, EXO70H8, EXPA12, EXPA14, EXPA17, EXPA6, EXPA9,
EXT13, FACT, FAF2, FAF3, FAR6, FAS4, FBA2, FBH4, FBS1, FH4, FHY1, FHY3, FKBP12, FKBP53, FLA12, FLA17, FLA21, FLA7, FLP1, FLS1, FLS2, FLS5, FP3, FRB1, FRD3,
FRL1, FRO1, FRO2, FRO8, FU, FUS12, FUS3, FUS5, FZR2, G2484-1, G3Pp1, G3Pp3, G3Pp4, G6PD1, GA1, GA20OX1, GAD5, GAE6, GALS3, GATA23, GATL10, GATL6, GAUT2, GBF3, GBF6,
GC1, GC4, GCT, GDI, GDPD3, GDU5, GEA6, GER1, GGPS2, GGT2, GH3.17, GH9B11, GH9C2, GHR1, GL2, GL3, GLE1, GLIP6, GLN1;4, GLP9, GLR2.3, GLU2, GLX2-4, GLY3, GNA1,
GNL2, GOA, GPAT2, GR-RBP1, GRF6, GRF8, GRI, GRL, GRP2B, GRP5, GSL09, GSO1, GSO2, GSR2, GSTF12, GSTF4, GSTF9, GSTU23, GSTZ1, GulLO6, GXM2, GXMT1, HA2, HA6, HA8,
HAC2, HAC4, HAI2, HAM2, HB-1, HB-3, HB-7, HB27, HBT, HCC1, HCF152, HCS2, HD2C, HDA9, HDG1, HDG11, HDG4, HDG7, HEC2, HEMA3, hemb2, hemf2, HEN1, HEN2, HEXO2,
HHP1, HIR2, HKL1, HKT1, HMA2, HMA3, HMG1, HMGB1, HMT-1, HO3, HOL2, HR2, HSD5, HSF4, HSFA6A, HSFA9, HSP1, HSP101, HSP90.1, HSP93-III, HTH, HUB1, IAA18, IAA19, IAA29,
IAA8, IAGLU, IAR4, IBH1, ICK1, ICK5, IDD4, IDD5, IGMT4, IGMT5, IKU2, ILA, ILL5, IMD1, IMD3, IMPA-2, IMPA-5, IMPA-8, IMS1, IOS1, IPT7, IQD12, iqd15, iqd17, IQD26,
IQD30, IRE1-1, IRX12, IRX14, IVD, J20, JAC1, JAG, JAL23, JMJD5, JP630, JRG21, KAC1, KAC2, KAK, KAN2, KAT5, KCS1, KCS16, KCS17, KCS19, KCS8, KICP-02, Kin3, KINESIN-12B,
KLCR2, KMS1, KMS2, KNAT2, KOR2, KP1, KRP6, LAC12, LAC5, LAP3, LAS, LATE, LAX1, LAZ1, LBD1, LBD10, LBD15, LBD21, LBD38, LCR32, LCV3, LECRKA4.1, LECRKA4.2, LGT5, LHB1B1,
LHB1B2, LHCB3, LHCB5, LHT7, LHY, LigB, LOG5, LOG8, LOH1, LOS4, LOV1, LOX1, LOX3, LOX5, LOX6, LPLAT1, LPLAT2, LpxA, LRB3, LRE, LrgB, LRL3, LSD1, LSMT-L, LTI65,
LYK3, LYK4, maMYB, MAP1D, MAP65-5, MAP65-8, MAPKKK14, MAPKKK15, MAPKKK6, MAPKKK9, MAT3, MBD1, MBD3, MBD9, MBF1A, MC5, MC9, MCA1, MCA2, MDAR1, MDHAR, MDP40, MEE16, MEE20, MEE26,
MEE27, MEE32, MEE66, MEE8, MES11, MES16, MES17, MET18, MGL, MIF3, MIM, MIOX2, MIPS2, MIR169b, MIR169h, MIR399a, MIR858a, MIR864, MIZ1, MKK10, MKK9, MLO6, MLO9, MLP168, MMP,
MNS1, MORF4, MOS2, MPK5, MPL1, MRL7, MRLK, MS2, MSI1, MSL9, MSRB5, MT1B, MUG1, MUM4, MYB107, MYB119, MYB120, MYB13, MYB16, MYB17, MYB19, MYB28, MYB29, MYB31, MYB33,
MYB36, MYB39, MYB50, MYB55, MYB59, MYB6, MYB61, MYB62, MYB64, MYB67, MYB72, MYB74, MYB77, MYB79, MYB81, MYB83, MYB86, MYB98, MYBR1, MYR1, NAC006, NAC010, NAC016, NAC032, NAC038,
NAC042, NAC047, NAC048, NAC050, NAC053, NAC076, NAC077, NAC083, NAC085, NAC103, NAC3, NAI2, NAKR1, NANA, NAT12, NBP35, NCED3, NCED9, NDB2, NDB4, NDF5, NET1C, NET3A, NET4B, NF-YA4,
NF-YA6, NF-YB5, NFD3, NGA2, NHL1, NHL12, NHL25, NHL8, NHX6, NIH, NIP4;1, NIT2, NIT3, NOV, NPGR2, NPH3, NPR4, NPY3, NPY4, NPY5, NRAMP6, NRPA2, NRPB10, NRPB11, NRPB4,
NRPB6B, NRPD1A, NRPD7, NRS/ER, NRT1.1, NRT1.6, NRT1.8, NRT1:2, NRT2.2, NSH3, NSH5, NTMC2T6.2, NUC, NUDT6, NUDT7, NUDT8, NUDX23, OBE2, OBP1, OCT1, OCT3, OCT5, OFP2, OFP3, OFP4,
OFP7, OHP, OLEO4, OMR1, OPT6, ORG1, ORP1A, ORP1B, ORP2B, ORP3C, OTP82, OTP85, p24delta5, P4H13, PAB1, PAO1, PAP1, PAP13, PAP14, PAP15, PAP17, PAP28, PAP85, PAPS3, PARP1,
PAT2, PATL2, PBCP, PCAP1, PCB2, PCK2, PD1, PDE149, pde194, PDE318, PDK1, PDLP2, PDLP4, PECT1, PEN2, PEN3, PEP7, PERK8, PETC, PEX11A, PEX3-1, PEX5, PEX7, PFC1, PFK2,
PGL5, PGSIP1, PGSIP3, PHB, PHO1;H1, PHOS32, Phox3, PHT2;1, PIF4, PIRL2, PKT4, PLA2-GAMMA, PLAT3, PLDALPHA3, PLDP2, PLIM2b, PLL5, PLP4, PLP8, PLP9, PLT2, PMAT2, PMDH1, PME5, PME61,
PMI1, PMI2, PMT1, PMT2, PMZ, PNG1, PnsB5, POLA2, POLA3, POP2, PORB, PP2-B1, PP2-B11, PP2-B2, PP2-B4, PP2-B5, PP2-B8, PP2C52, PPC3, PPC4, PPDK, PPR2, PRA1.B3, PRA1.B6, PRA1.F1,
PRK3, PRK5, PRN, PROPEP5, PROT1, PRX52, PSB27, PSBO1, PSBO2, PSBP-1, PSBY, PSD2, PSKR2, PSRP4, PTAC13, PTAC16, PTB2, PTF1, PTR5, PUB15, PUB18, PUB19, PUB22, PUB23, PUB29,
PUM10, PUM11, PUM13, PUM14, PUM22, PUM7, PUP11, PUX5, PYL2, PYL4, PYR6, QUA1, QWRF4, QWRF9, RABA1c, RABA4B, RABA5a, RABB1a, RABG3c, RABH1c, RAC2, RAD51, RALF23, RALFL19, RALFL3,
RALFL33, RanBPM, RANGAP1, RAPTOR1, RAV2, RBK1, RBL10, RBL4, RBOH F, RBOHD, RCI2A, RCI2B, RDR1, RDR2, REF4, REF6, REV7, RFC3, RGD3, RGF5, RGL3, RGLG1, RGP2, RGTA2, RH8,
RHA1, RHD4, RHD6, RHF2A, RIC10, RIP2, RIP3, RIP4, RIP5, RK2, RK3, RKF2, RKL1, RLK, RLK1, RLM1, RLP11, RLP12, RLP20, RLP21, RLP22, RLP27, RLP34, RLP35, RLP43,
RLP49, RLP5, RLP53, RLP55, RLP7, RLP9, RNS1, ROF1, ROP1, ROP10, ROP2, ROP9, ROPGAP3, ROPGEF10, ROPGEF11, ROPGEF2, ROPGEF4, ROPGEF5, ROPGEF7, ROPGEF8, RPA70C, RPI2, RPK1, RPL15, RPL34,
RPM1, RPN1B, rps15ae, RPS17, RPS4, RR14, RS31a, RSH1, RSH3, RTFL1, RTFL10, RTFL11, RTFL15, RTFL18, RTL2, RTL3, RTM2, RUB3, RUP1, RUS1, RVE8, RWA1, RWA2, RXF12, RXF26,
SAC3B, SAC51, SAG101, SAG13, SAL2, SAUR20, SBH2, SBP3, SBPASE, SBT1.3, SBT4.12, SCAMP4, SCE1, scpl10, SCPL43, SCPL51, SCPL7, SD1-13, SDD1, SDG16, SDG40, SDP6, SDT, SEC, SEC10,
SEC15A, SEF, SEOR1, SERAT1;1, SFGH, SGB1, SHOC1, SHP1, SHR, SHT, SIK1, SIM, SIP1, SIP1;2, SIP4, SIS, SK13, SK21, SK42, SK5, SK6, SKIP3, sks12, sks14, sks4,
SKU5, SLAH4, SLD1, SMC6A, SMP1, SMT3, SNC1, SNL1, SNX1, SOB3, SOS2, SPDS3, SPHK2, SPK1, SPL15, SPL7, SPP1, SPPL2, SQS2, SR, SR1, SR30, SRF4, SRF8, SRO1,
SRO3, SRS7, STO, STP14, STP6, STS, SUC1, SUC2, SUE4, SULTR1;3, SULTR3;5, SUMO3, SUS3, SUVH7, SVB, SWEET8, SWP, SYTD, TAC1, TAF4, TAR2, TBL10, TBL11, TBL2, TBL26,
TBL3, TBL31, TBL4, TBL41, TBL43, TBL5, TCP11, TCP12, TCP14, TCP16, TCP8, TCX2, TEJ, TET13, TET14, TET8, TET9, TGA7, TGG1, TGG2, TH8, THI2.1, THO2, TIL, TIL1,
TIL2, TIM17-1, TIM50, TIR1, TK1a, TK1b, TLP1, TMT2, TOM6, TOPP9, TPL, TPP, TPPB, TPPC, TPPD, TPPF, TPPG, TPPH, TPR12, TPR14, TPR16, TPR9, TRA2, TRE1, TRFL10,
TRFL9, TRIP-1, TRM11, TRM14, TRM15, TRM24, TRM25, TRM28, TRM9, TRX z, TRXF2, TSA1, TSC10B, TSO2, TSPO, TT5, TTG2, TTL1, TUB5, TXND9, U6-26, U6-29, UBA1, UBC16, UBC23,
UBC37, UBP18, UBP20, UBP25, UBQ12, UBQ8, UCC2, UCN, UCNL, UGE2, UGE5, UGT71B5, UGT71C2, UGT73B2, UGT73B4, UGT73B5, UGT74E2, UGT75B1, UGT75B2, UGT76C1, UGT76D1, UGT84B1, UGT84B2, UKL2, ULI3,
UMAMIT30, UMAMIT34, UMAMIT36, UMAMIT8, UNE14, UNE2, URED, UTR2, UVR8, VDAC1, VFB2, VHA-E2, VIM1, VIM5, VLN3, VPS2.3, VPS9A, VRN1, VSR1, VSR2, VSR3, WAK2, WAK3, WAKL5, WAVE5,
WAVH1, WIT1, WNK2, WOX10, WOX14, WOX2, WPP3, WR3, WRKY10, WRKY21, WRKY25, WRKY3, WRKY48, WRKY58, WRKY6, WRR4, WTF9, XBAT35, XERO1, XIE, XIJ, XPB1, XRN4, XTH14, XTH16,
XTH17, XTH18, XTH24, XTH28, XTR6, XW6, XYP1, YAB2, YKT61, YLS5, YSL2, YUC11, YUC2, YUC8, ZAT6, ZF2, ZF3, ZFN2, ZFP10, ZFP3, ZFP5, ZIP11, ZIP4
